Organism: Homo sapiens
Source: Enrichr library DepMap CRISPR GeneDependency CellLines 2023
Set type: genes whose CRISPR knockout reduces the fitness of a cancer cell line
Resource: https://depmap.org/

Genes (418):
ARF6, UFL1, FLCN, MRPS25, TCERG1, LIAS, ELOVL1, EIF3K, SPRING1, MED25, SLC7A1, H3C4, TMX2, SLC25A38, SLC38A2, RASA4, PRDM10, GAGE12H, FOXK1, SIRT7, ALAS1, MEAF6, MED19, COX10, MIOS,
KIF18B, CLPB, GPAT2, GOLGA7, DIDO1, ZNF638, VPS16, NFRKB, MYG1, AMFR, CARM1, PTBP1, UFM1, UBA5, CLDN19, USP32, NIPBL, SSX5, CCND3, G6PD, TOX4, CITED4, MBTPS2, NDE1, VPS29,
GUCA2A, PEX10, RUNX2, KIFBP, ZNF486, MOG, GET1, MTHFD1, ZC3H3, MYBL2, LSM12, FOXO3B, GFI1, PPT1, PSME3, NAMPT, H3C11, TSEN34, PPIAL4G, TKT, ZFP69B, RCE1, H3-4, CNOT9, TRMT10C,
OR4N2, BMP8A, BCAP31, CDC25A, ACSL3, CDK6, COX4I1, KPNA2, IRF8, LIG1, PEX1, UQCR10, ITPK1, ELF1, TM2D2, CNOT2, ACSL4, CAND1, PEX6, OR6C6, MUC20, ARID1A, UQCRB, TRNAU1AP, BAP1,
COA5, KNTC1, NDUFA6, RBM10, ELAVL1, HUS1, BLM, MAPKAPK5, EEIG2, PIK3CD, NAF1, H2AC21, EMC1, GLTP, COA3, LST1, GLS, MMGT1, FANCM, STAG2, COL9A2, GOT2, CIT, MICOS10, CITED2,
ENDOG, COX8A, SPI1, HAPSTR1, COX6B1, DDRGK1, LAGE3, VPS53, NPEPPS, UBE2H, CEPT1, SIVA1, NMNAT1, ALDOC, CDCA3, PET117, UQCR11, COQ2, ZC3H13, CCNF, SLC33A1, CERS2, NSMCE1, KRTAP10-9, PEX5,
EEF1E1, XCL1, WDR44, DLST, MGAT1, ZFP69, TSC2, DLGAP5, RNF40, IREB2, CNEP1R1, KRAS, ARL10, POM121, CYB5B, CEP55, KRTAP4-3, TSPYL5, WASHC3, MED7, GGNBP2, SLIRP, ZRANB2, DLD, TUBB4B,
BCL2, AMY2A, ASPM, DCAF10, CEBPA, RBSN, PFAS, RHOF, COQ10B, HNRNPD, GET4, GABARAP, ADIPOR2, TRIP12, MTF1, PEX13, EDC4, PPHLN1, PIGS, UBE2S, TTC5, ZNF273, ZNF143, SSBP3, CFDP1,
CHTF18, GLRX5, AKR1B15, RBM15, MORC2, FLII, BET1, ZNF593, MIMS1, GART, MYB, GON4L, PCED1B, MARCHF5, INTS13, FAM50A, UTP14A, SINHCAF, RMI2, SCARF1, ZNHIT1, MEF2D, PEX26, DHX30, EIF5AL1,
PI4KB, EPC1, NDUFS2, OR4K1, TACC3, SZT2, KCTD10, COG4, PCYT2, NDUFA2, OTX1, CCDC22, KIF14, USP17L10, SCG5, LRRC37A2, ZFC3H1, THOC6, POT1, PTTG1, PDE12, EMC6, DDX17, MZT2A, RAB7A,
SLC4A7, MTIF2, FBXO7, KMT2A, NCOA6, KATNB1, ZEB2, RIMS3, AMBRA1, ITM2B, CAD, FPGS, WSB1, CDK5RAP3, MRPS15, PDCL, PRPF39, METTL1, HIGD2A, CAMLG, FGFR1OP2, UBE2J2, OR2T27, ACOX1, MRPS31,
MRPS26, ENO1, MPHOSPH8, CIMIP2A, GSTM4, TSFM, EMC4, LGALS9B, UBALD2, KRTAP4-9, SETDB1, HNRNPA2B1, SIGLEC11, RAF1, ATF7IP, TIMM8A, BMP8B, PDSS1, MRPS35, AHCYL1, C1orf122, ADSS2, MRPS6, FAR2, GOLGA8N,
SDHB, SEC31A, GNA13, ATP23, IPPK, H2AC25, SCO1, EXOC2, PEX12, ZNF684, FAM25A, FIS1, LGALS7B, NRAS, COX19, HPCAL4, GMNN, SNRNP48, BLTP2, PIK3CG, LPCAT3, EPOP, KRTAP9-6, MFSD2A, FARS2,
ZFP36L2, CDS2, MRPS27, SDHAF1, MRPS18B, SLC5A3, ICE2, KDM1A, FAF2, PIK3CA, SETD5, TRIM33, SAMD4B, CTDNEP1, KLF16, RAB18, ZNF506, TWNK, MRPS7, SP1, E2F1, MLX, OR2T2, SLFNL1, OR4C46,
COX5B, GNG5, CBFB, P3H1, ABCD1, CSH2, ZMPSTE24, EP300, MARCHF6, TDP2, TAFAZZIN, TRIM24, IRF2BP2, CMC1, NFATC2IP, ARID2, PREX1, ALG10B, PRCC, COX6C, SUZ12, CCDC74B, YME1L1, KRT33A, RHOA,
BRPF1, SREBF1, ARHGAP11A, HOXC13, TEFM, ATP5PF, COX11, RSPH9, VDAC2, WAC, SPTSSA, SEC23B, BCS1L, RBM33, TM2D3, NDUFA7, EXO5, SMARCD2, MED24, KRTAP5-3, CNIH4, PARL, SPAG5, TSC1, MED10,
UMPS, MYCL, PIK3R5, DAXX, HYI, COX18, USP17L13, NSMCE4A, HSPA13, HNRNPA1, KMT5B, LARP6, PSMG1, CTC1, GOLGA6L6, SLF2, HASPIN, STK11

Gene list: THP-1
